GO term: regulation of reactive oxygen species biosynthetic process
Species: Macaca mulatta
Database: Gene Ontology annotations
Description: Any process that modulates the frequency, rate or extent of reactive oxygen species biosynthetic process.
Identifier: GO:1903426
Synonyms: regulation of reactive oxygen species anabolism; regulation of reactive oxygen species biosynthesis; regulation of reactive oxygen species formation; regulation of reactive oxygen species synthesis
Parent terms: is a regulation of biosynthetic process; is a regulation of reactive oxygen species metabolic process
Regulates: regulates reactive oxygen species biosynthetic process
Child terms with annotated genes: regulation of hydrogen peroxide biosynthetic process (3); negative regulation of reactive oxygen species biosynthetic process (8); positive regulation of reactive oxygen species biosynthetic process (8)
Aspect: biological process
Evidence codes: IBA biological aspect of ancestor; IEA electronic annotation

Genes annotated directly (1):
- PIKFYVE (phosphoinositide kinase, FYVE-type zinc finger containing): involved in, IEA; IBA

Genes annotated directly: involved in, IEA (6):
- HVCN1 (hydrogen voltage gated channel 1)
- CCN6 (cellular communication network factor 6)
- ARG2 (arginase 2)
- UCP1 (uncoupling protein 1)
- SPHK2 (sphingosine kinase 2)
- ALOX5 (arachidonate 5-lipoxygenase)

Further genes annotated to more specific terms (16):
HIF1A, TLR6, COXFA4L2, INS, DUOXA2, RHOA, PAGE4, TLR4, ABCD1, DUOXA1, ZNF205, ADGRB1, CD36, PARK7, ABCD2, CYBA
